WP1434 Osteopontin Signaling
Homo sapiens, miEAA, miRWalk Pathways mature

microRNAs (53):
hsa-let-7a-5p, hsa-let-7b-5p, hsa-miR-101-3p, hsa-miR-124-3p, hsa-miR-128-3p, hsa-miR-146a-5p, hsa-miR-146b-5p, hsa-miR-151a-3p, hsa-miR-155-5p, hsa-miR-15a-5p, hsa-miR-15b-5p, hsa-miR-16-5p, hsa-miR-181a-5p, hsa-miR-192-5p, hsa-miR-193b-3p, hsa-miR-195-5p, hsa-miR-196a-5p, hsa-miR-199a-3p, hsa-miR-199a-5p, hsa-miR-200c-3p, hsa-miR-204-5p, hsa-miR-21-5p, hsa-miR-210-3p, hsa-miR-215-5p, hsa-miR-218-5p,
hsa-miR-223-3p, hsa-miR-23b-3p, hsa-miR-26b-5p, hsa-miR-28-5p, hsa-miR-299-5p, hsa-miR-30a-5p, hsa-miR-30c-5p, hsa-miR-30e-5p, hsa-miR-320a-3p, hsa-miR-320b, hsa-miR-324-5p, hsa-miR-335-5p, hsa-miR-338-3p, hsa-miR-34a-5p, hsa-miR-373-3p, hsa-miR-423-3p, hsa-miR-424-5p, hsa-miR-451a, hsa-miR-483-5p, hsa-miR-497-5p, hsa-miR-7-5p, hsa-miR-766-3p, hsa-miR-769-5p, hsa-miR-9-5p, hsa-miR-92a-3p,
hsa-miR-92b-3p, hsa-miR-93-3p, hsa-miR-96-5p
